Organism: Mus musculus
Source: miEAA, miRWalk GO mature

microRNAs (1):
mmu-miR-149-5p

microRNA set: GO0048027 mrna 5 utr binding
